Set: Bicuspid Aortic Valve
Species: Homo sapiens
Database: Enrichr library GeDiPNet 2023
Set type: genes associated with a disease
Resource: http://gedipnet.bicnirrh.res.in/

Genes (71):
ABCC9, ACTA2, ACTB, ARHGAP31, B3GALT6, B3GAT3, BAZ1B, BCOR, CBL, CCNQ, CHST3, CLIP2, CRELD1, CTNNB1, DSG1, DSP, ELN, FBN1, FBN2, FLNA, FLNC, FOXE3, FOXF1, GATA4, GATA5,
GATA6, GJA5, GJA8, GTF2I, GTF2IRD1, IFT122, KANSL1, LIMK1, LINC01708, LOX, MAP3K7, MAT2A, MCTP2, MFAP5, MLXIPL, MMP14, MMP2, MT-ATP6, MT-ATP8, MYH11, MYLK, NAA10, NHERF2, NKX2-5, NOTCH1,
NR2F2, NXN, PACS1, PRKG1, RAC1, RFC2, ROBO4, RPL26, SKIC2, SKIC3, SLC25A24, SMAD3, SMAD6, SNIP1, SRY, TAB2, TBL2, TGFB2, TGFB3, TGFBR1, TGFBR2
